microRNA set: GO0004064 arylesterase activity
Species: Homo sapiens
Database: miEAA, miRWalk GO mature

microRNAs (9):
hsa-miR-106b-5p hsa-miR-122-5p hsa-miR-16-5p hsa-miR-186-5p hsa-miR-18a-5p hsa-miR-335-5p hsa-miR-616-3p hsa-miR-92a-3p hsa-miR-96-5p
